# AMP catabolic process

Organism: Mus musculus
Source: Gene Ontology annotations
Aspect: biological process
Evidence codes: IBA biological aspect of ancestor; IDA direct assay; IEA electronic annotation; IMP mutant phenotype; ISO sequence orthology

The chemical reactions and pathways resulting in the breakdown of AMP, adenosine monophosphate.

Genes annotated directly (10):
- Xdh (xanthine dehydrogenase): involved in, IDA PMID:8064675; ISO; IEA; ISO PMID:1619276
- Uox (urate oxidase): involved in, IDA PMID:16462750
- Nt5c1b (5'-nucleotidase, cytosolic IB): involved in, IDA PMID:11690631
- Urad (ureidoimidazoline (2-oxo-4-hydroxy-4-carboxy-5) decarboxylase): involved in, IDA PMID:16462750
- Nt5e (5' nucleotidase, ecto): acts upstream of or within, IMP (occurs in lung) PMID:16547283 | involved in, IMP PMID:20430891; IMP PMID:28746349; IBA; ISO; 1 more
- Ampd3 (adenosine monophosphate deaminase 3): involved in, IMP PMID:28746349
- Nt5c1a (5'-nucleotidase, cytosolic IA): involved in, IEA; ISO PMID:11133996
- Ada (adenosine deaminase): involved in, IDA PMID:8064675
- Urah (urate (5-hydroxyiso-) hydrolase): involved in, IDA PMID:16462750
- Pnp (purine-nucleoside phosphorylase): involved in, IMP PMID:11783524; IDA PMID:8064675

Identifier: GO:0006196
Synonyms: AMP breakdown; AMP catabolism; AMP degradation
Parent terms: is a purine ribonucleotide catabolic process; is a purine ribonucleoside monophosphate catabolic process; is a AMP metabolic process
